Organism: Mus musculus
Source: CellMarker 2.0
Tissue: Brain
Condition: normal

Marker genes (3):
- Nkg7 (natural killer cell group 7 sequence): experiment (PMID 31411560)
- Trbc2 (T cell receptor beta, constant 2): experiment (PMID 31411560)
- Cd52 (CD52 antigen): experiment (PMID 31411560)

Cell type: Lymphocyte, Brain
Cell Ontology: CL:0000542
Papers: Molecular and anatomical organization of the dorsal raphe nucleus. eLife 2019 (PMID 31411560)
